NSG2 (Saccharomyces cerevisiae): relations recorded in curated interaction databases

NSG2 interacts with CCR4 (BioGRID) [PMID 29158339]; CCT2 (IntAct) [PMID 19536198]; CCT6 (IntAct) [PMID 19536198]; IDH2 (BioGRID) [PMID 22940862]; NAB2 (BioGRID) [PMID 19840948]; SLF1 (BioGRID) [PMID 22271760]; SSA1 (IntAct) [PMID 19536198]; SSA2 (IntAct) [PMID 19536198].